Organism: Xenopus tropicalis
Source: Alliance of Genome Resources disease annotations
Evidence codes: IEA electronic annotation

Associated genes (1):
- tgfbr2 (transforming growth factor beta receptor 2): implicated via orthology, IEA based on TGFBR2 (Hsa), tgfbr2b (Dre)

Disease: Loeys-Dietz syndrome 2
A Loeys-Dietz syndrome that has material basis in heterozygous mutation in the TGFBR2 gene on chromosome 3p24.
Identifier: DOID:0070234
Synonyms: AAT3; familial thoracic aortic aneurysm 3; LDS2; Loeys-Dietz Syndrome, Type 2; Loeys-Dietz Syndrome, Type 2b; Marfan syndrome/Loeys-Dietz syndrome/familial thoracic aortic aneurysms and dissections
Parent terms: is a Loeys-Dietz syndrome; is a thoracic aortic aneurysm
